# Lung-type Ii Pneumocyte

Organism: Homo sapiens
Source: Enrichr library Tabula Sapiens
Set type: marker genes of a cell type
Resource: https://tabula-sapiens-portal.ds.czbiohub.org/

Genes (100):
- ACTG1 (actin gamma 1)
- CXCL2 (C-X-C motif chemokine ligand 2)
- CYB5A (cytochrome b5 type A)
- EEF1A1 (eukaryotic translation elongation factor 1 alpha 1)
- FAU (FAU ubiquitin like and ribosomal protein S30 fusion)
- FOS (Fos proto-oncogene, AP-1 transcription factor subunit)
- FTH1 (ferritin heavy chain 1)
- FTL (ferritin light chain)
- GSTP1 (glutathione S-transferase pi 1)
- HOPX (HOP homeobox)
- HSP90AA1 (heat shock protein 90 alpha family class A member 1)
- HSP90AB1 (heat shock protein 90 alpha family class B member 1)
- JUN (Jun proto-oncogene, AP-1 transcription factor subunit)
- KRT7 (keratin 7)
- MGST1 (microsomal glutathione S-transferase 1)
- MT-ATP6 (mitochondrially encoded ATP synthase 6)
- MT-CO1 (mitochondrially encoded cytochrome c oxidase I)
- MT-CO2 (mitochondrially encoded cytochrome c oxidase II)
- MT-CO3 (mitochondrially encoded cytochrome c oxidase III)
- MT-CYB (mitochondrially encoded cytochrome b)
- MT-ND1 (mitochondrially encoded NADH dehydrogenase 1)
- MT-ND2 (mitochondrially encoded NADH dehydrogenase 2)
- MT-ND3 (mitochondrially encoded NADH dehydrogenase 3)
- MT-ND4 (mitochondrially encoded NADH dehydrogenase 4)
- NAPSA (napsin A aspartic peptidase)
- NFKBIA (NFKB inhibitor alpha)
- NPC2 (NPC intracellular cholesterol transporter 2)
- PGC (progastricsin)
- PTMA (prothymosin alpha)
- RACK1 (receptor for activated C kinase 1)
- RNASE1 (ribonuclease A family member 1, pancreatic)
- RPL10A (ribosomal protein L10a)
- RPL11 (ribosomal protein L11)
- RPL12 (ribosomal protein L12)
- RPL13A (ribosomal protein L13a)
- RPL14 (ribosomal protein L14)
- RPL15 (ribosomal protein L15)
- RPL18 (ribosomal protein L18)
- RPL18A (ribosomal protein L18a)
- RPL19 (ribosomal protein L19)
- RPL21 (ribosomal protein L21)
- RPL23A (ribosomal protein L23a)
- RPL27 (ribosomal protein L27)
- RPL27A (ribosomal protein L27a)
- RPL28 (ribosomal protein L28)
- RPL29 (ribosomal protein L29)
- RPL3 (ribosomal protein L3)
- RPL30 (ribosomal protein L30)
- RPL32 (ribosomal protein L32)
- RPL34 (ribosomal protein L34)
- RPL35 (ribosomal protein L35)
- RPL35A (ribosomal protein L35a)
- RPL36 (ribosomal protein L36)
- RPL37 (ribosomal protein L37)
- RPL37A (ribosomal protein L37a)
- RPL39 (ribosomal protein L39)
- RPL41 (ribosomal protein L41)
- RPL6 (ribosomal protein L6)
- RPL7A (ribosomal protein L7a)
- RPL8 (ribosomal protein L8)
- RPL9 (ribosomal protein L9)
- RPLP0 (ribosomal protein lateral stalk subunit P0)
- RPLP1 (ribosomal protein lateral stalk subunit P1)
- RPLP2 (ribosomal protein lateral stalk subunit P2)
- RPS11 (ribosomal protein S11)
- RPS13 (ribosomal protein S13)
- RPS14 (ribosomal protein S14)
- RPS15 (ribosomal protein S15)
- RPS15A (ribosomal protein S15a)
- RPS16 (ribosomal protein S16)
- RPS18 (ribosomal protein S18)
- RPS19 (ribosomal protein S19)
- RPS2 (ribosomal protein S2)
- RPS20 (ribosomal protein S20)
- RPS21 (ribosomal protein S21)
- RPS23 (ribosomal protein S23)
- RPS24 (ribosomal protein S24)
- RPS27 (ribosomal protein S27)
- RPS27A (ribosomal protein S27a)
- RPS28 (ribosomal protein S28)
- RPS29 (ribosomal protein S29)
- RPS3 (ribosomal protein S3)
- RPS3A (ribosomal protein S3A)
- RPS4X (ribosomal protein S4 X-linked)
- RPS5 (ribosomal protein S5)
- RPS6 (ribosomal protein S6)
- RPS8 (ribosomal protein S8)
- RPS9 (ribosomal protein S9)
- RPSA (ribosomal protein SA)
- S100A6 (S100 calcium binding protein A6)
- SERPINA1 (serpin family A member 1)
- SFTA2 (surfactant associated 2)
- SFTPA1 (surfactant protein A1)
- SFTPA2 (surfactant protein A2)
- SFTPB (surfactant protein B)
- SFTPC (surfactant protein C)
- SLC34A2 (solute carrier family 34 member 2)
- SLPI (secretory leukocyte peptidase inhibitor)
- TMSB4X (thymosin beta 4 X-linked)
- TPT1 (tumor protein, translationally-controlled 1)
